Organism: Rattus norvegicus
Source: Gene Ontology annotations
Aspect: biological process
Evidence codes: IBA biological aspect of ancestor; IDA direct assay; IEA electronic annotation; IGI genetic interaction; ISO sequence orthology; ISS sequence or structural similarity

Genes annotated directly (9):
- Cd200l1 (CD200 molecule like 1): involved in, IBA
- Igf1 (insulin-like growth factor 1): involved in, ISO
- Trem2 (triggering receptor expressed on myeloid cells 2): involved in, IEA; ISO
- Cd200r1 (CD200 receptor 1): involved in, IGI with UniProtKB:P04218 (occurs in central nervous system) PMID:18164423
- Tnfrsf1b (TNF receptor superfamily member 1B): involved in, IBA; ISO
- Ifnb1 (interferon beta 1): involved in, IDA PMID:12973019
- Sbno1 (strawberry notch homolog 1): involved in, ISS; ISO
- Nr1d1 (nuclear receptor subfamily 1, group D, member 1): involved in, ISS; ISO
- Cd200 (Cd200 molecule): involved in, IGI with Cd200r1 (occurs in central nervous system) PMID:18164423; IBA; ISO

Further genes annotated to more specific terms (6):
Cst7, Cx3cl1, Grn, Ldlr, Syt11, Tafa3

GO term: negative regulation of neuroinflammatory response
Any process that stops, prevents or reduces the frequency, rate or extent of neuroinflammatory response.
Identifier: GO:0150079
Parent terms: is a negative regulation of inflammatory response; is a regulation of neuroinflammatory response
Regulates: negatively regulates neuroinflammatory response
Child terms with annotated genes: negative regulation of astrocyte activation (3); negative regulation of microglial cell activation (7)
